RPSA
Homo sapiens, miEAA, NPInter mature

microRNAs (27):
hsa-miR-335-3p, hsa-miR-455-3p, hsa-miR-631, hsa-miR-424-3p, hsa-miR-132-3p, hsa-miR-873-5p, hsa-miR-15b-3p, hsa-miR-3130-3p, hsa-miR-195-3p, hsa-miR-4274, hsa-miR-25-3p, hsa-miR-19b-1-5p, hsa-miR-1227-3p, hsa-miR-615-3p, hsa-miR-622, hsa-miR-497-3p, hsa-miR-15a-3p, hsa-miR-504-5p, hsa-miR-543, hsa-miR-514b-3p, hsa-miR-19a-3p, hsa-miR-510-5p, hsa-miR-2278, hsa-miR-769-3p, hsa-miR-4291,
hsa-miR-513c-5p, hsa-miR-16-1-3p
